Organism: Homo sapiens
Source: miEAA, GO Annotations indirect mature

microRNAs (21):
hsa-miR-4458 hsa-let-7d-5p hsa-let-7a-5p hsa-let-7i-5p hsa-miR-8064 hsa-miR-4500 hsa-miR-711 hsa-miR-98-5p hsa-miR-8485 hsa-miR-335-5p hsa-let-7g-5p hsa-miR-4699-3p hsa-miR-202-3p hsa-let-7b-5p hsa-let-7e-5p hsa-miR-34a-5p hsa-let-7c-5p hsa-miR-5683 hsa-miR-7162-3p hsa-miR-4678 hsa-let-7f-5p

microRNA set: positive regulation of calcium ion-dependent exocytosis of neurotransmitter (GO:1903235)
